Organism: Homo sapiens
Source: Rat Genome Database disease ontology annotations
Evidence codes: IAGP association of genotype and phenotype

Genes annotated directly (1):
- SERPINB7 (serpin family B member 7): IAGP from ClinVar; IAGP from OMIM; IAGP from ClinVar PMID:24514002; 2 more

Disease: Nagashima-type palmoplantar keratosis
A nonepidermolytic palmoplantar keratoderma characterized by mild, well-demarcated, diffuse erythematous hyperkeratosis that is nonprogressive after the second decade of life which extends onto the dorsal surfaces of the palms and feet and the Achilles tendon area, with a high frequency of hyperhidrosis on the palms and soles and without flexion contractures or constricting bands that has material basis in homozygous or compound heterozygous mutation in the SERPINB7 gene on chromosome 18q21.33.
Identifier: DOID:0070555
Synonyms: NPPK; palmoplantar keratoderma Nagashima type; PPKN; SERPINB7-RELATED CONDITION; SERPINB7-RELATED DISORDERS
Parent terms: is a nonepidermolytic palmoplantar keratoderma; is a autosomal recessive disease; is a Diffuse Palmoplantar Keratoderma
